# metathoracic leg

Organism: Drosophila melanogaster
Source: FlyBase phenotype annotations (phenotypic class, or the anatomical structure affected)

Leg of the metathoracic segment.

Genes whose perturbation gives this phenotype (35):
- abd-A (abdominal A): abd-A<Hab-2> (heat sensitive) PMID:7909957; abd-A<Hab-1> PMID:7909957
- Antp (Antennapedia): Antp<Ns-rvC3> (somatic clone) PMID:6961417; Antp<Scx> PMID:17248988; Antp<Scx> PMID:6418389; 2 more
- ap (apterous): ap<e>
- ash1 (absent, small, or homeotic discs 1): ash1<R1288A> (adult stage) PMID:29158494
- ash2 (absent, small, or homeotic discs 2): ash2<13> PMID:8889525; ash2<16> PMID:8889525; ash2<1> PMID:8889525; 6 more
- Asx (Additional sex combs): Asx<unspecified> (male)
- crm (cramped): crm<7> PMID:9310333
- crol (crooked legs): crol<04418> PMID:9521911
- Cyp18a1 (Cytochrome P450 18a1): Cyp18a1<1> (pupal stage) PMID:21145504
- Drak (Death-associated protein kinase related): Drak<del> PMID:20573980; Drak<KO> PMID:20573980
- Dsp1 (Dorsal switch protein 1): Dsp1<1> (ectopic) PMID:16299391
- E(z) (Enhancer of zeste): E(z)<28> PMID:2341036; E(z)<5> PMID:2341036; E(z)<12> PMID:2341036
- esc (extra sexcombs): esc<1> (ectopic); esc<KG07463> (ectopic)
- hth (homothorax): hth<Meis1-P2> (somatic clone) PMID:11520984
- kis (kismet): kis<1> (somatic clone) PMID:10021337; kis<S> (somatic clone) PMID:10021337
- mir-8 (mir-8 stem loop): mir-8<Δ2> PMID:19915559
- mor (moira): mor<4> (somatic clone) PMID:9256357; mor<2> (somatic clone) PMID:9256357; mor<1> (somatic clone) PMID:9256357
- mxc (multi sex combs): mxc<G43> PMID:11262242; mxc<G43> PMID:9691040
- Pc (Polycomb): Pc<26>; Pc<21> PMID:1976555; Pc<17>; 44 more
- Pcl (Polycomblike): Pcl<11>; Pcl<4> PMID:6813190; Pcl<1> PMID:6813190; 7 more
- ph-d (polyhomeotic distal): ph-d<2> PMID:7958995; ph-d<4> PMID:7958995
- ph-p (polyhomeotic proximal): ph-p<2> PMID:7958995; ph-p<410> PMID:7958995; ph-p<410> PMID:11732091; 5 more
- pho (pleiohomeotic): pho<c> (P-stage) PMID:8313991; pho<b> (P-stage) PMID:8313991
- Psc (Posterior sex combs): Psc<1> (ectopic); Psc<1>
- pubescent (pubescent): pubescent<1>
- rk (rickets): rk<unspecified> PMID:10471707
- Scr (Sex combs reduced): Scr<W> PMID:12072469; Scr<W> PMID:6418389; Scr<Rpl> PMID:12072469; 22 more
- Smr (Smrter): Smr<G0060> (somatic clone) PMID:23213409
- sxc (super sex combs): sxc<1>
- thl (thick legs): thl<1>
- trol (terribly reduced optic lobes): trol<2> (male) PMID:4631596
- Ubx (Ultrabithorax): Ubx<MX17> PMID:21115609; Ubx<bx-3> (anterior) PMID:3023068; Ubx<bx-34e> PMID:8555105; 30 more
- uex (unextended): uex<1>
- vg (vestigial): vg<X>
- wg (wingless): wg<l-16> PMID:9338778; wg<P> PMID:9338778

Further genes annotated to more specific terms (32):
y ex dachs ss wiser sca klu ctp l(2)05271b en tsh HnRNP-K sno bab1 l(2)gd1 Vang mfs(3)G Poxn Gug app trx Dll vlc l(2)k10209 dac
sc Mhc DCTN1-p150 pb RasGAP1 dsh pcm

Identifier: FBbt:00004707
Synonyms: hindleg; T3 leg; third leg
Parent terms: is a leg; is a ventral ectoderm derivative; part of adult metathoracic segment
Child terms with annotated genes: metathoracic leg sensillum (14); metathoracic coxa (5); metathoracic tibia (15); metathoracic trochanter (2); metathoracic femur (16); metathoracic tarsus (18); metathoracic leg anterior compartment (3); metathoracic leg posterior compartment (2)
